Structure: hindlimb (part 3 of 3)
Species: Mus musculus
Database: Alliance of Genome Resources curated wild-type expression
Identifier: EMAPA:17458
Parent terms: is a limb
Child terms with annotated genes: foot (829); leg (1765); hip (78); hindlimb skin (67); hindlimb epithelium (32); hindlimb skeleton (1145); hindlimb musculature (746); hindlimb joint (95); hindlimb mesenchyme (624); ankle (10); hindlimb long bone (1132); hindlimb bone (1147); hindlimb connective tissue (6); hindlimb nerve (6); hindlimb tendon primordium (1); hindlimb tendon (35)
Aspect: anatomical structure
Further genes annotated only to more specific terms: 1675

Genes expressed here, continued:
- Parva: (TS22, RNA in situ) PMID:14681479
- Patz1: (TS22, RNA in situ) PMID:14681479
- Pax1 (paired box 1): (TS20, RNA in situ) PMID:8155581
- Pax3: (TS20, immunohistochemistry) PMID:24290375; (TS20, RNA in situ) PMID:9675053
- Pax6: (TS22, RNA in situ) PMID:17953485
- Pax7: (TS22, RNA in situ) PMID:14681479; (TS22, RNA in situ) PMID:17953485
- Pax9 (paired box 9): (TS20, RNA in situ) PMID:24726282
- Paxbp1 (PAX3 and PAX7 binding protein 1): (TS22, RNA in situ) PMID:14681479
- Pbk (PDZ binding kinase): (TS22, RNA in situ) PMID:14681479
- Pcbp3: (TS22, RNA in situ) PMID:14681479
- Pcdh17: (TS22, RNA in situ) PMID:14681479
- Pcdh8: (TS20, RNA in situ) PMID:19272164
- Pcdh9: (TS22, RNA in situ) PMID:14681479
- Pcdha: (TS22, RNA in situ) PMID:14681479
- Pcdhg: (TS22, RNA in situ) PMID:14681479
- Pck2 (phosphoenolpyruvate carboxykinase 2 (mitochondrial)): (TS22, RNA in situ) PMID:14681479
- Pcp4: (TS22, RNA in situ) PMID:14681479
- Pcsk1n: (TS22, RNA in situ) PMID:14681479
- Pcx: (TS22, RNA in situ) PMID:14681479
- Pcyox1: (TS22, RNA in situ) PMID:14681479
- Pcyt2: (TS22, RNA in situ) PMID:14681479
- Pde1a: (TS22, RNA in situ) PMID:14681479
- Pde1b: (TS22, RNA in situ) PMID:17953485; (TS22, RNA in situ) PMID:14681479
- Pde1c: (TS22, RNA in situ) PMID:17953485; (TS22, RNA in situ) PMID:14681479
- Pde2a: (TS22, RNA in situ) PMID:14681479
- Pde3a: (TS22, RNA in situ) PMID:14681479
- Pde3b: (TS22, RNA in situ) PMID:14681479
- Pde4a: (TS22, RNA in situ) PMID:14681479
- Pde4b: (TS22, RNA in situ) PMID:14681479
- Pde4d (phosphodiesterase 4D, cAMP specific): (TS22, RNA in situ) PMID:14681479
- Pde4dip: (TS22, RNA in situ) PMID:14681479
- Pde5a: (TS22, RNA in situ) PMID:14681479
- Pde6d (phosphodiesterase 6D, cGMP-specific, rod, delta): (TS22, RNA in situ) PMID:14681479
- Pde7a: (TS22, RNA in situ) PMID:14681479
- Pde7b: (TS22, RNA in situ) PMID:14681479
- Pde8a: (TS22, RNA in situ) PMID:14681479
- Pde8b: (TS22, RNA in situ) PMID:14681479
- Pde9a: (TS22, RNA in situ) PMID:14681479
- Pdgfra: (TS22, RNA in situ) PMID:14681479
- Pdha1: (TS22, RNA in situ) PMID:14681479
- Pdhb: (TS22, RNA in situ) PMID:14681479
- Pdhx: (TS22, RNA in situ) PMID:14681479
- Pdk1: (TS22, RNA in situ) PMID:14681479
- Pdk3: (TS22, RNA in situ) PMID:14681479
- Pds5a (PDS5 cohesin associated factor A): (TS22, RNA in situ) PMID:14681479
- Pds5b: (TS22, RNA in situ) PMID:14681479
- Pdxk: (TS22, RNA in situ) PMID:14681479
- Pdxp: (TS22, RNA in situ) PMID:14681479
- Penk: (TS22, RNA in situ) PMID:14681479
- Per2: (TS22, RNA in situ) PMID:14681479
- Pex14: (TS22, RNA in situ) PMID:14681479
- Pfkfb3: (TS22, RNA in situ) PMID:14681479
- Pfkl: (TS22, RNA in situ) PMID:14681479
- Pfkm: (TS22, RNA in situ) PMID:14681479
- Pfkp: (TS22, RNA in situ) PMID:14681479
- Pgam1: (TS22, RNA in situ) PMID:14681479
- Pgam2 (phosphoglycerate mutase 2): (TS22, RNA in situ) PMID:14681479
- Pgk1: (TS22, RNA in situ) PMID:14681479
- Pgrmc1: (TS22, RNA in situ) PMID:14681479
- Phc1: (TS22, RNA in situ) PMID:14681479
- Phf2: (TS22, RNA in situ) PMID:14681479
- Phgdh: (TS22, RNA in situ) PMID:14681479
- Phospho1: (TS22, RNA in situ) PMID:14681479
- Phox2a: (TS22, RNA in situ) PMID:14681479
- Phpt1: (TS22, RNA in situ) PMID:14681479
- Pias4: (TS20, RNA in situ) PMID:10854042
- Pigk: (TS22, RNA in situ) PMID:14681479
- Pigv: (TS22, RNA in situ) PMID:14681479
- Pik3c2b: (TS22, RNA in situ) PMID:14681479
- Pik3c3: (TS22, RNA in situ) PMID:14681479
- Pikfyve: (TS22, RNA in situ) PMID:14681479
- Pimreg: (TS22, RNA in situ) PMID:19383357; (TS20, RNA in situ) PMID:19383357; 1 more
- Pip4k2a: (TS22, RNA in situ) PMID:14681479
- Pip5k1a: (TS22, RNA in situ) PMID:14681479
- Pisd: (TS22, RNA in situ) PMID:14681479
- Pitx1: (TS20, RNA in situ) PMID:22071103; (TS22, RNA in situ) PMID:14681479; 5 more
- Pitx2: (TS22, RNA in situ) PMID:14681479
- Pitx3: (TS22, RNA in situ) PMID:14681479
- Pkd1: (TS22, immunohistochemistry) PMID:10677526
- Pkia: (TS22, RNA in situ) PMID:14681479
- Pklr: (TS22, RNA in situ) PMID:14681479
- Pkm: (TS22, RNA in situ) PMID:14681479
- Pla2g12a: (TS22, RNA in situ) PMID:14681479
- Pla2g2e: (TS22, RT-PCR) PMID:16894625
- Pla2g2f: (TS22, RNA in situ) PMID:14681479
- Pla2g3: (TS22, RNA in situ) PMID:14681479
- Pla2g4a: (TS22, RNA in situ) PMID:14681479
- Pla2g4e: (TS22, RNA in situ) PMID:14681479
- Plagl1: (TS20, RNA in situ) PMID:11578877
- Plau (plasminogen activator, urokinase): (TS22, RNA in situ) PMID:14681479
- Plcb1: (TS22, RNA in situ) PMID:14681479
- Plcb3: (TS22, RNA in situ) PMID:14681479
- Plcb4: (TS22, RNA in situ) PMID:14681479
- Plcd1: (TS22, RNA in situ) PMID:14681479
- Plcd3 (phospholipase C, delta 3): (TS22, RNA in situ) PMID:14681479
- Plcg1: (TS22, RNA in situ) PMID:14681479
- Plcg2: (TS22, RNA in situ) PMID:14681479
- Plcl2: (TS22, RNA in situ) PMID:14681479
- Plcxd2: (TS22, RNA in situ) PMID:14681479
- Plcz1: (TS22, RNA in situ) PMID:14681479
- Pld1: (TS22, RNA in situ) PMID:14681479
- Pld3: (TS22, RNA in situ) PMID:14681479
- Plk1: (TS22, RNA in situ) PMID:14681479
- Plk2: (TS22, RNA in situ) PMID:14681479
- Pln: (TS22, RNA in situ) PMID:14681479
- Plod1: (TS22, RNA in situ) PMID:14681479
- Plod2: (TS22, RNA in situ) PMID:14681479
- Plod3 (procollagen-lysine, 2-oxoglutarate 5-dioxygenase 3): (TS22, RNA in situ) PMID:14681479
- Plp1: (TS22, RNA in situ) PMID:14681479
- Plpp1: (TS22, RNA in situ) PMID:14681479
- Plpp3: (TS22, RNA in situ) PMID:14681479
- Plxna3: (TS22, RNA in situ) PMID:14681479
- Plxnb1: (TS22, RNA in situ) PMID:14681479
- Plxnc1: (TS22, RNA in situ) PMID:14681479; (TS22, RNA in situ) PMID:17953485
- Pmaip1: (TS20, RT-PCR) PMID:16059910
- Pmel: (TS22, RNA in situ) PMID:14681479
- Pmm1: (TS22, RNA in situ) PMID:14681479
- Pnck: (TS22, RNA in situ) PMID:17953485; (TS22, RNA in situ) PMID:14681479
- Pnliprp1: (TS22, RNA in situ) PMID:14681479
- Pnp: (TS22, RNA in situ) PMID:14681479
- Pnpo: (TS22, RNA in situ) PMID:14681479
- Pnrc1: (TS22, RNA in situ) PMID:14681479
- Podxl (podocalyxin-like): (TS22, RNA in situ) PMID:14681479
- Pofut2: (TS22, RNA in situ) PMID:14681479; (TS22, RNA in situ) PMID:35167946
- Pola2: (TS22, RNA in situ) PMID:14681479
- Pold1: (TS22, RNA in situ) PMID:14681479
- Pold3: (TS22, RNA in situ) PMID:14681479
- Pole3: (TS22, RNA in situ) PMID:14681479
- Polr1b: (TS22, RNA in situ) PMID:14681479
- Polr2b: (TS22, RNA in situ) PMID:14681479
- Polr2d: (TS22, RNA in situ) PMID:14681479
- Polr2i: (TS22, RNA in situ) PMID:14681479
- Polr2j: (TS22, RNA in situ) PMID:14681479
- Polr2l: (TS22, RNA in situ) PMID:14681479
- Polr3d: (TS22, RNA in situ) PMID:14681479
- Polr3h: (TS22, RNA in situ) PMID:14681479
- Pomt2: (TS22, RNA in situ) PMID:14681479
- Por: (TS22, RNA in situ) PMID:14681479
- Pou3f1: (TS22, RNA in situ) PMID:14681479
- Pou3f2: (TS22, RNA in situ) PMID:14681479
- Pou3f3: (TS22, RNA in situ) PMID:14681479
- Ppa1: (TS22, RNA in situ) PMID:14681479; (TS23, RNA in situ) PMID:21267068
- Ppox: (TS22, RNA in situ) PMID:14681479
- Ppp2ca: (TS22, RNA in situ) PMID:14681479
- Ppp2r1a: (TS22, RNA in situ) PMID:14681479
- Ppp2r5c: (TS27, RT-PCR) PMID:16309881
- Ppt1 (palmitoyl-protein thioesterase 1): (TS22, RNA in situ) PMID:14681479
- Prc1: (TS22, RNA in situ) PMID:14681479
- Prdm1: (TS20, knock-in reporter) PMID:22987638
- Prdx1: (TS22, RNA in situ) PMID:14681479
- Prdx2: (TS22, RNA in situ) PMID:14681479
- Prdx3: (TS22, RNA in situ) PMID:14681479
- Prim1 (DNA primase, p49 subunit): (TS22, RNA in situ) PMID:14681479
- Prim2: (TS22, RNA in situ) PMID:14681479
- Prkab1: (TS28, knock-in reporter) PMID:24194600
- Prkaca: (TS22, RNA in situ) PMID:14681479
- Prkacb: (TS22, RNA in situ) PMID:14681479
- Prkar1b: (TS22, RNA in situ) PMID:14681479
- Prkca: (TS22, RNA in situ) PMID:14681479
- Prkcz: (TS22, RNA in situ) PMID:14681479
- Prmt2: (TS22, RNA in situ) PMID:14681479
- Prodh2: (TS22, RNA in situ) PMID:14681479
- Prpf40a: (TS22, RNA in situ) PMID:14681479
- Prrx1 (paired related homeobox 1): (TS20, northern) PMID:16169709; (TS22, RNA in situ) PMID:14681479
- Prrx2: (TS22, RNA in situ) PMID:14681479
- Prune2: (TS22, RNA in situ) PMID:14681479
- Psap: (TS22, RNA in situ) PMID:14681479
- Psat1: (TS22, RNA in situ) PMID:14681479
- Psmc3: (TS22, RNA in situ) PMID:14681479
- Psmd12 (proteasome (prosome, macropain) 26S subunit, non-ATPase, 12): (TS23, RNA in situ) PMID:21267068
- Psmf1: (TS28, knock-in reporter) PMID:24194600
- Ptbp2: (TS22, RNA in situ) PMID:14681479
- Ptdss1: (TS22, RNA in situ) PMID:14681479
- Pten: (TS22, RNA in situ) PMID:14681479
- Ptgds: (TS22, RNA in situ) PMID:14681479
- Ptges: (TS22, RNA in situ) PMID:14681479
- Ptgis: (TS22, RNA in situ) PMID:14681479
- Ptgs1: (TS22, RNA in situ) PMID:14681479
- Pth1r: (TS23, RT-PCR) PMID:32928505; (TS20, RNA in situ) PMID:7524627
- Ptk7: (TS20, RNA in situ) PMID:15019986
- Ptn: (TS20, RNA in situ) PMID:19833155
- Ptprd: (TS22, RNA in situ) PMID:14681479
- Ptprm: (TS22, RNA in situ) PMID:14681479
- Ptprt: (TS22, RNA in situ) PMID:14681479; (TS22, RNA in situ) PMID:17953485
- Ptpru: (TS22, RNA in situ) PMID:14681479
- Pts: (TS22, RNA in situ) PMID:14681479
- Pttg1ip: (TS22, RNA in situ) PMID:14681479
- Pura: (TS22, RNA in situ) PMID:14681479
- Pvalb (parvalbumin): (TS22, RNA in situ) PMID:14681479
- Pycr1 (pyrroline-5-carboxylate reductase 1): (TS22, RNA in situ) PMID:14681479
- Pycr2: (TS22, RNA in situ) PMID:14681479
- Qpct: (TS22, RNA in situ) PMID:14681479
- Qprt: (TS22, RNA in situ) PMID:14681479
- Qrfprl (pyroglutamylated RFamide peptide receptor like): (TS22, RNA in situ) PMID:14681479
- Rab28: (TS20, RNA in situ) PMID:31169497; (TS21, RNA in situ) PMID:31169497
- Rad21: (TS22, RNA in situ) PMID:14681479
- Rad54b: (TS22, RNA in situ) PMID:14681479
- Rai14: (TS20, RNA in situ) PMID:11042181
- Rapsn (receptor-associated protein of the synapse): (TS23, RNA in situ) PMID:21267068
- Rara: (TS21, RNA in situ) PMID:1966045; (TS22, RNA in situ) PMID:14681479; 3 more
- Rarb: (TS21, RNA in situ) PMID:1333403; (TS21, RNA in situ) PMID:1966045; 1 more
- Rarg: (TS21, RNA in situ) PMID:1966045; (TS21, RNA in situ) PMID:1333403; 1 more
- Rars1: (TS22, RNA in situ) PMID:14681479
- Rbm11: (TS22, RNA in situ) PMID:14681479
- Rbm4 (RNA binding motif protein 4): (TS22, RNA in situ) PMID:14681479
- Rbp1: (TS23, RNA in situ) PMID:21267068; (TS22, RNase protection) PMID:1334737; 1 more
- Rbp4: (TS22, RT-PCR) PMID:23224267; (TS25, RT-PCR) PMID:23224267; 4 more
- Rcan1: (TS22, RNA in situ) PMID:14681479
- Rdh10: (TS21, RNA in situ) PMID:16059910; (TS20, RNA in situ) PMID:16059910; 2 more
- Rdh13: (TS22, RNA in situ) PMID:14681479
- Rec8: (TS22, RNA in situ) PMID:14681479
- Reln: (TS22, RNA in situ) PMID:14681479
- Rfx2: (TS20, knock-in reporter) PMID:26248850
- Rfx7: (TS22, RNA in situ) PMID:14681479
- Rnaset2a: (TS22, RNA in situ) PMID:14681479
- Rnaset2b: (TS22, RNA in situ) PMID:14681479
- Rnf10 (ring finger protein 10): (TS20, knock-in reporter) PMID:24194600; (TS28, knock-in reporter) PMID:24194600
- Rnf11: (TS22, RNA in situ) PMID:14681479
- Rnf121: (TS28, knock-in reporter) PMID:24194600
- Rnf128: (TS22, RNA in situ) PMID:14681479
- Rnf149: (TS22, RNA in situ) PMID:14681479
- Rnu11 (U11 small nuclear RNA): (TS20, RNA in situ) PMID:25492806
- Rnu12: (TS20, RNA in situ) PMID:25492806
- Rnu4atac: (TS20, RNA in situ) PMID:25492806
- Rnu6atac: (TS20, RNA in situ) PMID:25492806
- Ror1: (TS22, RNA in situ) PMID:14681479
- Rora: (TS22, RNA in situ) PMID:14681479; (TS22, RNA in situ) PMID:17953485
- Rorb: (TS22, RNA in situ) PMID:17953485; (TS22, RNA in situ) PMID:14681479
- Rpn1: (TS22, RNA in situ) PMID:14681479
- Rpn2 (ribophorin II): (TS22, RNA in situ) PMID:14681479
- Rpp14: (TS22, RNA in situ) PMID:14681479
- Rpp25: (TS22, RNA in situ) PMID:14681479
- Rps6ka2 (ribosomal protein S6 kinase A2): (TS22, RNA in situ) PMID:14681479
- Rrm1: (TS22, RNA in situ) PMID:14681479
- Rrm2: (TS22, RNA in situ) PMID:14681479
- Rtl1: (TS24, RT-PCR) PMID:32878913; (TS26, RT-PCR) PMID:32878913; 2 more
- Rtn2: (TS22, RNA in situ) PMID:14681479
- Rufy3: (TS28, knock-in reporter) PMID:24194600
- Runx1: (TS22, RNA in situ) PMID:14681479
- Runx1t1: (TS22, RNA in situ) PMID:14681479
- Runx2: (TS23, RT-PCR) PMID:32928505; (TS22, RNA in situ) PMID:14681479; 1 more
- Runx3: (TS22, RNA in situ) PMID:14681479
- Rxrg: (TS22, RNA in situ) PMID:14681479
- Ryk: (TS22, RNA in situ) PMID:14681479
- S100a10: (TS22, RNA in situ) PMID:14681479
- S100b: (TS22, RNA in situ) PMID:14681479
- Sall1: (TS21, RNA in situ) PMID:11404093
- Sars2: (TS22, RNA in situ) PMID:14681479
- Sat1: (TS22, RNA in situ) PMID:14681479
- Satb1: (TS22, RNA in situ) PMID:14681479
- Sbk1: (TS22, RNA in situ) PMID:14681479
- Scaf4: (TS22, RNA in situ) PMID:14681479
- Scd2: (TS22, RNA in situ) PMID:14681479
- Scg2: (TS22, RNA in situ) PMID:14681479
- Sco2 (SCO2 cytochrome c oxidase assembly protein): (TS22, RNA in situ) PMID:14681479
- Sdha: (TS22, RNA in situ) PMID:14681479
- Sdhb: (TS22, RNA in situ) PMID:14681479
- Sdhc: (TS22, RNA in situ) PMID:14681479
- Sdhd: (TS22, RNA in situ) PMID:14681479
- Sec11a: (TS22, RNA in situ) PMID:14681479
- Sec11c: (TS22, RNA in situ) PMID:14681479
- Sec16b: (TS23, RNA in situ) PMID:21267068
- Selenop: (TS20, RNA in situ) PMID:18956332
- Sem1: (TS22, RNA in situ) PMID:14681479
- Sema3a: (TS22, RNA in situ) PMID:14681479; (TS20, knock-in reporter) PMID:9331345; 2 more
- Sema3c: (TS22, RNA in situ) PMID:14681479
- Sema5a: (TS22, RNA in situ) PMID:14681479
- Sema7a: (TS22, RNA in situ) PMID:14681479
- Sepsecs: (TS22, RNA in situ) PMID:14681479
- Septin2 (septin 2): (TS20, RT-PCR) PMID:16059910
- Septin5: (TS20, knock-in reporter) PMID:24194600; (TS22, RNA in situ) PMID:14681479; 1 more
- Septin7: (TS22, RNA in situ) PMID:14681479
- Serpinf1: (TS22, RNA in situ) PMID:14681479
- Sertad4b: (TS22, RNA in situ) PMID:14681479
- Setd5: (TS22, RNA in situ) PMID:14681479
- Setmar: (TS22, RNA in situ) PMID:14681479
- Sfn: (TS22, RNA in situ) PMID:14681479
- Sfrp1: (TS22, RNA in situ) PMID:14681479
- Sfrp2 (secreted frizzled-related protein 2): (TS23, RNA in situ) PMID:9739103; (TS22, RNA in situ) PMID:14681479; 1 more
- Sfrp4: (TS22, RNA in situ) PMID:14681479
- Sgk3: (TS22, RNA in situ) PMID:14681479
- Sgms1: (TS22, RNA in situ) PMID:14681479
- Sgms2: (TS22, RNA in situ) PMID:14681479
- Sgo1: (TS22, RNA in situ) PMID:14681479
- Sh3bgr: (TS22, RNA in situ) PMID:14681479
- Shh: (TS20, RNA in situ) PMID:35504891; (TS20, RNA in situ) PMID:9152009; 1 more
- Shisa4: (TS22, RNA in situ) PMID:17481602; (TS22, knock-in reporter) PMID:17481602
- Shox2 (SHOX homeobox 2): (TS21, RNA in situ) PMID:24347445; (TS20, RNA in situ) PMID:24347445; 2 more
- Shroom1: (TS22, RNA in situ) PMID:14681479
- Siah1b: (TS22, RNA in situ) PMID:14681479
- Sik1: (TS22, RNA in situ) PMID:14681479
- Sim2: (TS22, RNA in situ) PMID:14681479
- Six1: (TS22, RNA in situ) PMID:7720577; (TS20, RNA in situ) PMID:7720577
- Six2: (TS21, immunohistochemistry) PMID:9551859; (TS22, RNA in situ) PMID:14681479
- Six5: (TS22, RNA in situ) PMID:14681479
- Sla: (TS22, RNA in situ) PMID:17953485; (TS22, RNA in situ) PMID:14681479
- Slc13a1: (TS22, RNA in situ) PMID:14681479
- Slc14a1: (TS22, RNA in situ) PMID:14681479
- Slc16a3: (TS22, RNA in situ) PMID:14681479
- Slc18a2 (solute carrier family 18 (vesicular monoamine), member 2): (TS22, RNA in situ) PMID:14681479
- Slc19a1: (TS22, RNA in situ) PMID:14681479
- Slc22a17: (TS22, RNA in situ) PMID:14681479
- Slc25a21: (TS22, RNA in situ) PMID:14681479
- Slc25a3: (TS22, RNA in situ) PMID:14681479
- Slc26a7: (TS22, RNA in situ) PMID:14681479
- Slc27a1: (TS22, RNA in situ) PMID:14681479
- Slc27a3: (TS22, RNA in situ) PMID:14681479
- Slc27a6: (TS22, RNA in situ) PMID:14681479
- Slc32a1: (TS22, RNA in situ) PMID:14681479
- Slc35f2 (solute carrier family 35, member F2): (TS22, RNA in situ) PMID:14681479
- Slc36a2: (TS22, RNA in situ) PMID:14681479
- Slc38a10: (TS22, RNA in situ) PMID:14681479
- Slc38a7: (TS22, RNA in situ) PMID:14681479
- Slc3a1 (solute carrier family 3, member 1): (TS22, RNA in situ) PMID:14681479
- Slc45a3: (TS22, RNA in situ) PMID:14681479
- Slc5a3: (TS22, RNA in situ) PMID:14681479
- Slc6a1: (TS22, RNA in situ) PMID:17953485; (TS22, RNA in situ) PMID:14681479
- Slc6a8: (TS22, RNA in situ) PMID:14681479
- Slc8a1: (TS22, RNA in situ) PMID:14681479
- Slc9a8: (TS22, RNA in situ) PMID:14681479
- Slco4c1: (TS22, RNA in situ) PMID:14681479
- Slit2 (slit guidance ligand 2): (TS22, RNA in situ) PMID:14681479
- Smad1: (TS22, RNA in situ) PMID:14681479
- Smc1a: (TS22, RNA in situ) PMID:14681479
- Smc2: (TS22, RNA in situ) PMID:14681479
- Smc3 (structural maintenance of chromosomes 3): (TS22, RNA in situ) PMID:14681479
- Smc4: (TS22, RNA in situ) PMID:14681479
- Smim11: (TS22, RNA in situ) PMID:14681479
- Smoc2: (TS20, RNA in situ) PMID:17989364
- Smpd1: (TS22, RNA in situ) PMID:14681479
- Smpd2: (TS22, RNA in situ) PMID:14681479
- Smpd3: (TS22, RNA in situ) PMID:14681479
- Smpx: (TS22, RNA in situ) PMID:14681479
- Sms: (TS22, RNA in situ) PMID:14681479
- Snai1: (TS22, RNA in situ) PMID:14681479
- Snai2: (TS20, northern) PMID:16169709
- Snap91: (TS23, RNA in situ) PMID:21267068
- Snhg8: (TS22, RNA in situ) PMID:14681479
- Snw1: (TS22, RNA in situ) PMID:14681479
- Sod1 (superoxide dismutase 1, soluble): (TS22, RNA in situ) PMID:14681479; (TS20, RNA in situ) PMID:17786570
- Sod2: (TS20, RNA in situ) PMID:21710439
- Sod3: (TS20, RNA in situ) PMID:21156216
- Son: (TS22, RNA in situ) PMID:14681479
- Sorbs1: (TS23, RNA in situ) PMID:21267068
- Sord: (TS22, RNA in situ) PMID:14681479
- Sox11: (TS22, RNA in situ) PMID:14681479; (TS21, RNA in situ) PMID:19272164; 1 more
- Sox4: (TS22, RNA in situ) PMID:14681479
- Sox5: (TS22, RNA in situ) PMID:14681479
- Sox9: (TS21, immunohistochemistry) PMID:28169396; (TS20, immunohistochemistry) PMID:28169396; 4 more
- Sp7: (TS23, RT-PCR) PMID:32928505
- Spag5: (TS22, RNA in situ) PMID:14681479
- Spast: (TS22, RNA in situ) PMID:14681479
- Spcs1: (TS22, RNA in situ) PMID:14681479
- Spdef: (TS22, RNA in situ) PMID:14681479
- Spi1: (TS22, RNA in situ) PMID:14681479
- Spire2: (TS23, RNA in situ) PMID:21267068
- Sprr1a: (TS22, RNA in situ) PMID:14681479
- Spry2: (TS21, RT-PCR) PMID:26813283
- Spry4: (TS20, knock-in reporter) PMID:29964027; (TS21, knock-in reporter) PMID:29964027; 1 more
- Sptlc2: (TS22, RNA in situ) PMID:14681479
- Srebf1: (TS22, RNA in situ) PMID:14681479
- Srgap3: (TS22, RNA in situ) PMID:14681479
- Srl: (TS23, RNA in situ) PMID:21267068
- Srm: (TS22, RNA in situ) PMID:14681479
- Srpk1: (TS22, RNA in situ) PMID:14681479
- Ssbp2: (TS23, RNA in situ) PMID:21267068
- Sst: (TS22, RNA in situ) PMID:17953485; (TS22, RNA in situ) PMID:14681479
- St3gal1: (TS22, RNA in situ) PMID:14681479
- St6gal1: (TS22, RNA in situ) PMID:14681479
- St6galnac4: (TS22, RNA in situ) PMID:14681479
- Stag1: (TS22, RNA in situ) PMID:14681479
- Stag2: (TS22, RNA in situ) PMID:14681479
- Stat3: (TS23, RNA in situ) PMID:21267068
- Stil: (TS22, RNA in situ) PMID:14681479
- Stk25: (TS22, RNA in situ) PMID:14681479
- Stk26: (TS22, RNA in situ) PMID:14681479
- Stk38: (TS22, RNA in situ) PMID:14681479
- Stmn3: (TS22, RNA in situ) PMID:14681479
- Stmn4: (TS22, RNA in situ) PMID:14681479
- Stra6: (TS21, RNA in situ) PMID:9203140
- Strn4: (TS28, knock-in reporter) PMID:24194600
- Sucla2: (TS22, RNA in situ) PMID:14681479
- Suclg1: (TS22, RNA in situ) PMID:14681479
- Suclg2: (TS22, RNA in situ) PMID:14681479
- Sufu: (TS20, RNA in situ) PMID:10920228
- Sulf1: (TS20, RNA in situ) PMID:18213582
- Sulf2: (TS20, RNA in situ) PMID:18213582
- Sult2b1: (TS22, RNA in situ) PMID:14681479
- Suox: (TS22, RNA in situ) PMID:14681479
- Supt16: (TS22, RNA in situ) PMID:14681479
- Suv39h2: (TS22, RNA in situ) PMID:14681479
- Sv2a: (TS22, RNA in situ) PMID:14681479
- Sv2b: (TS22, RNA in situ) PMID:14681479
- Sv2c: (TS22, RNA in situ) PMID:14681479
- Syncrip: (TS22, RNA in situ) PMID:14681479
- Syne1: (TS22, RNA in situ) PMID:14681479
- Syne2: (TS22, RNA in situ) PMID:14681479
- Synj1 (synaptojanin 1): (TS22, RNA in situ) PMID:14681479
- Syt1: (TS22, RNA in situ) PMID:14681479
- Syt10: (TS22, RNA in situ) PMID:14681479
- Syt11: (TS22, RNA in situ) PMID:14681479
- Syt13: (TS22, RNA in situ) PMID:14681479
- Syt2 (synaptotagmin II): (TS22, RNA in situ) PMID:14681479
- Syt3: (TS22, RNA in situ) PMID:14681479
- Syt4: (TS22, RNA in situ) PMID:14681479
- Syt6: (TS22, RNA in situ) PMID:17953485; (TS22, RNA in situ) PMID:14681479
- Syt7: (TS22, RNA in situ) PMID:14681479
- Tab2: (TS22, RNA in situ) PMID:14681479
- Tac1: (TS22, RNA in situ) PMID:17953485; (TS22, RNA in situ) PMID:14681479
- Tacr1: (TS22, RNA in situ) PMID:14681479
- Tacr3: (TS22, RNA in situ) PMID:14681479
- Taf1d: (TS22, RNA in situ) PMID:14681479
- Taf3: (TS22, RNA in situ) PMID:14681479
- Taldo1: (TS22, RNA in situ) PMID:14681479
- Tap1: (TS22, RNA in situ) PMID:14681479
- Tars1: (TS22, RNA in situ) PMID:14681479
- Tbk1: (TS22, RNA in situ) PMID:14681479
- Tbr1 (T-box brain transcription factor 1): (TS22, RNA in situ) PMID:14681479
- Tbx15: (TS20, knock-in reporter) PMID:15652702; (TS22, RNA in situ) PMID:15652702; 2 more
- Tbx18 (T-box18): (TS20, RT-PCR) PMID:16059910
- Tbx2: (TS20, RNA in situ) PMID:8853987
- Tbx20: (TS20, RT-PCR) PMID:16059910
- Tbx4: (TS22, RNA in situ) PMID:21932311; (TS20, RNA in situ) PMID:21932311; 8 more
- Tcaf2: (TS23, RNA in situ) PMID:21267068
- Tceal6: (TS23, RNA in situ) PMID:21267068
- Tcf12: (TS22, RNA in situ) PMID:14681479
- Tcf4: (TS22, RNA in situ) PMID:14681479
- Tcf7 (transcription factor 7, T cell specific): (TS22, RNA in situ) PMID:14681479
- Tcf7l1: (TS22, RNA in situ) PMID:14681479
- Tcf7l2: (TS23, RNA in situ) PMID:21673050; (TS22, RNA in situ) PMID:14681479; 2 more
- Tead3 (TEA domain family member 3): (TS23, RNA in situ) PMID:9502435
- Tecpr1: (TS22, RNA in situ) PMID:17953485
- Tecr (trans-2,3-enoyl-CoA reductase): (TS22, RNA in situ) PMID:14681479
- Tenm1: (TS22, RNA in situ) PMID:14681479
- Tenm2: (TS22, RNA in situ) PMID:17953485; (TS22, RNA in situ) PMID:14681479
- Tenm3: (TS22, RNA in situ) PMID:14681479
- Tent4a: (TS28, knock-in reporter) PMID:24194600
- Tesk2 (testis-specific kinase 2): (TS22, RNA in situ) PMID:14681479
- Tfap2a: (TS22, RNA in situ) PMID:7525178; (TS21, RNA in situ) PMID:7525178
- Tfap2b: (TS20, RNA in situ) PMID:21829553
- Tff1: (TS22, RNA in situ) PMID:14681479
- Tff2: (TS22, RNA in situ) PMID:14681479
- Tff3: (TS22, RNA in situ) PMID:14681479
- Tgfb1 (transforming growth factor, beta 1): (TS20, RT-PCR) PMID:1374351; (TS22, RT-PCR) PMID:1374351
- Tgfb2: (TS22, RT-PCR) PMID:12141444; (TS24, RT-PCR) PMID:12141444; 1 more
- Tgfbr1: (TS22, RNA in situ) PMID:14681479
- Tgif1: (TS20, RNA in situ) PMID:8901052
- Tgm2 (transglutaminase 2, C polypeptide): (TS22, RNA in situ) PMID:14681479
- Tgm3: (TS22, RNA in situ) PMID:14681479
- Tgtp1: (TS22, RNA in situ) PMID:14681479
- Tgtp2: (TS22, RNA in situ) PMID:14681479
- Th: (TS22, RNA in situ) PMID:14681479
- Thra: (TS22, RNA in situ) PMID:14681479
- Thrsp (thyroid hormone responsive): (TS22, RNA in situ) PMID:14681479
- Tk1: (TS22, RNA in situ) PMID:14681479
- Tkt: (TS22, RNA in situ) PMID:14681479
- Tle1: (TS22, RNA in situ) PMID:14681479
- Tle2: (TS22, RNA in situ) PMID:14681479
- Tle3: (TS22, RNA in situ) PMID:14681479
- Tle5: (TS22, RNA in situ) PMID:14681479
- Tm7sf3: (TS22, RNA in situ) PMID:14681479
- Tmeff1: (TS20, RNA in situ) PMID:11404089; (TS22, RNA in situ) PMID:14681479
- Tmem131l: (TS22, RNA in situ) PMID:14681479; (TS22, RNA in situ) PMID:17953485
- Tmem176b: (TS22, RNA in situ) PMID:14681479
- Tmem204: (TS24, RNA in situ) PMID:20439428
- Tmem50b: (TS22, RNA in situ) PMID:14681479
- Tmod3: (TS22, RNA in situ) PMID:14681479
- Tmpo: (TS22, RNA in situ) PMID:14681479
- Tnni3: (TS22, RNA in situ) PMID:14681479
- Tnrc6a: (TS22, RNA in situ) PMID:14681479
- Tomm6: (TS28, knock-in reporter) PMID:24194600
- Tomm70a: (TS22, RNA in situ) PMID:14681479
- Top2a: (TS22, RNA in situ) PMID:14681479
- Tpi1: (TS22, RNA in situ) PMID:14681479
- Traf4: (TS22, RNA in situ) PMID:14681479
- Trappc10: (TS22, RNA in situ) PMID:14681479
- Treh (trehalase (brush-border membrane glycoprotein)): (TS22, RNA in situ) PMID:14681479
- Trhr: (TS22, RNA in situ) PMID:14681479
- Trib2: (TS22, RNA in situ) PMID:14681479
- Trim25 (tripartite motif-containing 25): (TS22, RNA in situ) PMID:14681479
- Trim9: (TS22, RNA in situ) PMID:14681479; (TS22, RNA in situ) PMID:17953485
- Trip13: (TS22, RNA in situ) PMID:14681479
- Trit1 (tRNA isopentenyltransferase 1): (TS22, RNA in situ) PMID:14681479
- Trp53bp2: (TS22, RNA in situ) PMID:14681479
- Trp53inp1: (TS22, RNA in situ) PMID:14681479
- Trp63: (TS20, RT-PCR) PMID:18648642
- Trpc6: (TS20, knock-in reporter) PMID:24194600
- Trps1: (TS23, northern) PMID:11285235; (TS21, northern) PMID:11285235; 1 more
- Tsc22d1: (TS22, RNA in situ) PMID:14681479
- Tspan4: (TS23, RNA in situ) PMID:21267068
- Tst: (TS22, RNA in situ) PMID:14681479
- Ttc3 (tetratricopeptide repeat domain 3): (TS22, RNA in situ) PMID:14681479
- Ttyh1: (TS22, RNA in situ) PMID:14681479; (TS22, RNA in situ) PMID:17953485
- Tubb4a: (TS22, RNA in situ) PMID:14681479
- Twf1: (TS22, RNA in situ) PMID:14681479
- Twist1: (TS20, RNA in situ) PMID:8573722; (TS20, RT-PCR) PMID:7547472
- Twist2 (twist basic helix-loop-helix transcription factor 2): (TS20, RNA in situ) PMID:7589808
- Txndc12: (TS22, RNA in situ) PMID:14681479
- Txnip: (TS22, RNA in situ) PMID:14681479
- Tymp: (TS22, RNA in situ) PMID:14681479
- Tyms: (TS20, knock-in reporter) PMID:24194600; (TS22, RNA in situ) PMID:14681479
- Tyro3: (TS22, RNase protection) PMID:7857657
- Ubash3b: (TS23, RNA in situ) PMID:21267068
- Ube2g2: (TS22, RNA in situ) PMID:14681479
- Ube2i: (TS20, RNA in situ) PMID:11025202
- Ube2k: (TS22, RNA in situ) PMID:14681479
- Ube3b: (TS22, RNA in situ) PMID:14681479
- Ube3c: (TS22, RNA in situ) PMID:14681479; (TS20, knock-in reporter) PMID:24194600
- Ube4b: (TS22, RNA in situ) PMID:14681479
- Ubr4: (TS22, RNA in situ) PMID:14681479
- Uchl1: (TS22, RNA in situ) PMID:14681479
- Uck2: (TS22, RNA in situ) PMID:14681479
- Ugdh: (TS22, RNA in situ) PMID:14681479
- Ugt1a6a: (TS22, RNA in situ) PMID:14681479
- Ugt1a6b: (TS22, RNA in situ) PMID:14681479
- Uncx: (TS22, RNA in situ) PMID:14681479
- Uox: (TS22, RNA in situ) PMID:14681479
- Uqcr10: (TS22, RNA in situ) PMID:14681479
- Uqcr11: (TS22, RNA in situ) PMID:14681479
- Uqcrc1 (ubiquinol-cytochrome c reductase core protein 1): (TS22, RNA in situ) PMID:14681479
- Uqcrc2: (TS22, RNA in situ) PMID:14681479
- Uqcrh: (TS22, RNA in situ) PMID:14681479
- Uqcrq: (TS22, RNA in situ) PMID:14681479
- Urod: (TS22, RNA in situ) PMID:14681479
- Uros: (TS22, RNA in situ) PMID:14681479
- Usp16: (TS22, RNA in situ) PMID:14681479
- Uxs1: (TS22, RNA in situ) PMID:14681479
- Vamp2: (TS22, RNA in situ) PMID:14681479
- Vars1: (TS22, RNA in situ) PMID:14681479
- Vdac2: (TS22, RNA in situ) PMID:14681479
- Vdr: (TS22, RNA in situ) PMID:14681479
- Vegfa: (TS27, immunohistochemistry) PMID:11804779; (TS22, immunohistochemistry) PMID:11804779
- Vim (vimentin): (TS21, western) PMID:11514563; (TS22, RNA in situ) PMID:14681479
- Vip: (TS22, RNA in situ) PMID:14681479
- Vipr2: (TS22, RNA in situ) PMID:14681479
- Vldlr: (TS22, RNA in situ) PMID:14681479
- Vma21: (TS28, western) PMID:37756622; (TS24, western) PMID:37756622
- Vps26b: (TS20, RNA in situ) PMID:16190980
- Vps26c: (TS22, RNA in situ) PMID:14681479
- Vps39: (TS28, knock-in reporter) PMID:24194600
- Wapl: (TS22, RNA in situ) PMID:14681479
- Wars2: (TS22, RNA in situ) PMID:14681479
- Wif1: (TS22, RNA in situ) PMID:14681479
- Wnk1: (TS22, RNA in situ) PMID:14681479
- Wnt10b (WNT family member 10B): (TS22, RNA in situ) PMID:14681479
- Wnt11: (TS22, RNA in situ) PMID:14681479
- Wnt16: (TS22, RNA in situ) PMID:14681479
- Wnt5a: (TS22, northern) PMID:2279700; (TS22, RNA in situ) PMID:14681479
- Wnt5b: (TS22, northern) PMID:2279700; (TS22, RNA in situ) PMID:14681479
- Wnt6 (WNT family member 6): (TS22, RNA in situ) PMID:14681479
- Wnt8a: (TS22, RNA in situ) PMID:14681479
- Wnt9a: (TS22, RNA in situ) PMID:14681479
- Wt1: (TS22, RNA in situ) PMID:14681479
- Xpo1 (exportin 1): (TS22, RNA in situ) PMID:14681479
- Yars1: (TS22, RNA in situ) PMID:14681479
- Yars2: (TS22, RNA in situ) PMID:14681479
- Ywhae: (TS22, RNA in situ) PMID:14681479
- Ywhag (tyrosine 3-monooxygenase/tryptophan 5-monooxygenase activation protein, gamma polypeptide): (TS22, RNA in situ) PMID:14681479
- Ywhah (tyrosine 3-monooxygenase/tryptophan 5-monooxygenase activation protein, eta polypeptide): (TS22, RNA in situ) PMID:14681479
- Zbtb16: (TS22, RNA in situ) PMID:14681479
- Zbtb18: (TS22, RNA in situ) PMID:14681479
- Zbtb20: (TS22, RNA in situ) PMID:17953485; (TS22, RNA in situ) PMID:14681479
- Zbtb7b: (TS23, RNA in situ) PMID:21267068
- Zeb2: (TS22, RNA in situ) PMID:14681479
- Zfand5 (zinc finger, AN1-type domain 5): (TS22, RNA in situ) PMID:14681479
- Zfp157: (TS22, knock-in reporter) PMID:23315963
- Zfp358: (TS22, RNA in situ) PMID:14681479
- Zfp423: (TS22, RNA in situ) PMID:14681479; (TS22, RNA in situ) PMID:17953485
- Zfp503: (TS20, RNA in situ) PMID:18351672; (TS21, RNA in situ) PMID:18351672; 1 more
- Zfp516: (TS22, RNA in situ) PMID:14681479
- Zfp536: (TS23, RNA in situ) PMID:21267068
- Zfp704: (TS20, knock-in reporter) PMID:17693064
- Zfp788: (TS22, RNA in situ) PMID:14681479
- Zfpm1: (TS22, RNA in situ) PMID:14681479
- Zfpm2: (TS21, RT-PCR) PMID:17445768
- Zhx3: (TS22, RNA in situ) PMID:14681479
